Organism: Canis lupus familiaris
Source: Gene Ontology annotations
Aspect: biological process
Evidence codes: IBA biological aspect of ancestor

Genes annotated directly (1):
- AIDA (axin interactor, dorsalization associated): involved in, IBA

GO term: negative regulation of JUN kinase activity
Any process that stops, prevents, or reduces the frequency, rate or extent of JUN kinase activity.
Identifier: GO:0043508
Synonyms: down regulation of JNK activity; down-regulation of JNK activity; downregulation of JNK activity; negative regulation of JUNK activity
Parent terms: is a negative regulation of MAP kinase activity; is a regulation of JUN kinase activity; is a negative regulation of JNK cascade
